Organism: Homo sapiens
Source: Enrichr library Rare Diseases AutoRIF Gene Lists
Set type: genes associated with a disease
Resource: https://amp.pharm.mssm.edu/geneshot/

Genes (25):
- DKC1 (dyskerin pseudouridine synthase 1)
- CAST (calpastatin)
- ACD (ACD shelterin complex subunit and telomerase recruitment factor)
- SP1 (Sp1 transcription factor)
- GATA1 (GATA binding protein 1)
- SRI (sorcin)
- TINF2 (TERF1 interacting nuclear factor 2)
- NHP2 (NHP2 ribonucleoprotein)
- NOP10 (NOP10 ribonucleoprotein)
- TERT (telomerase reverse transcriptase)
- MTR (5-methyltetrahydrofolate-homocysteine methyltransferase)
- CTC1 (CST telomere replication complex component 1)
- RTEL1 (regulator of telomere elongation helicase 1)
- GPI (glucose-6-phosphate isomerase)
- BCL2L1 (BCL2 like 1)
- MSC (musculin)
- ITCH (itchy E3 ubiquitin protein ligase)
- WRAP53 (WD repeat containing antisense to TP53)
- CD34 (CD34 molecule)
- BMF (Bcl2 modifying factor)
- TSR2 (TSR2 ribosome maturation factor)
- PARN (poly(A)-specific ribonuclease)
- PIGA (phosphatidylinositol glycan anchor biosynthesis class A)
- FAS (Fas cell surface death receptor)
- CHAT (choline O-acetyltransferase)

Set: Dyskeratosis congenita autosomal dominant
